xeroderma pigmentosum group F
Caenorhabditis elegans, Alliance of Genome Resources disease annotations

A xeroderma pigmentosum characterized by milder symptoms and later onset of skin cancer that has material basis in homozygous or compound heterozygous mutation in the ERCC4 gene on chromosome 16p13.

Identifier: DOID:0110848
Synonyms: Xeroderma Pigmentosum, Complementation Group F; xeroderma pigmentosum, type F; xeroderma pigmentosum, type F/Cockayne syndrome; xeroderma pigmentosum VI; XP6; XPF
Parent terms: is a xeroderma pigmentosum
Evidence codes: IEA electronic annotation

Associated genes (1):
- xpf-1 (DNA repair endonuclease XPF): implicated via orthology, IEA based on ERCC4 (Hsa), Ercc4 (Mmu)
